Organism: Homo sapiens
Source: Harmonizome dataset Pathway Commons Protein-Protein Interactions
Set type: interacting protein
Association: protein-protein associations from low-throughput or high-throughput protein-protein interaction data
Measurement: association by data aggregation

Genes (4):
- MTA1 (metastasis associated 1)
- SFPQ (splicing factor proline and glutamine rich)
- NONO (non-POU domain containing octamer binding)
- PARK7 (Parkinsonism associated deglycase)

Set: PITX3
paired-like homeodomain 3. This gene encodes a member of the RIEG/PITX homeobox family, which is in the bicoid class of homeodomain proteins. Members of this family act as transcription factors. This protein is involved in lens formation during eye development. Mutations of this gene have been associated with anterior segment mesenchymal dysgenesis and congenital cataracts. [provided by RefSeq, Jul 2008] (NCBI Entrez Gene Database, 5309)
Link: http://www.ncbi.nlm.nih.gov/gene/5309
